# STX3

Organism: Homo sapiens
Source: Enrichr library BioPlex 2017
Set type: proteins that physically interact with the named protein or belong to its complex
Resource: http://bioplex.hms.harvard.edu/

Genes (20):
- GOSR1 (golgi SNAP receptor complex member 1)
- GYPB (glycophorin B (MNS blood group))
- SLMAP (sarcolemma associated protein)
- STX5 (syntaxin 5)
- STX6 (syntaxin 6)
- STX7 (syntaxin 7)
- STX8 (syntaxin 8)
- STXBP1 (syntaxin binding protein 1)
- STXBP2 (syntaxin binding protein 2)
- STXBP5 (syntaxin binding protein 5)
- STXBP6 (syntaxin binding protein 6)
- TBK1 (TANK binding kinase 1)
- TMEM185A (transmembrane protein 185A)
- TNFRSF10B (TNF receptor superfamily member 10b)
- TXLNA (taxilin alpha)
- VAMP2 (vesicle associated membrane protein 2)
- VAMP3 (vesicle associated membrane protein 3)
- VAMP4 (vesicle associated membrane protein 4)
- VAMP8 (vesicle associated membrane protein 8)
- YKT6 (YKT6 vesicular SNARE protein)
